# Proteins Involved in Hutchinson-Gilford Progeria Sindrome

Organism: Homo sapiens
Source: Enrichr library Elsevier Pathway Collection
Set type: genes taking part in a curated pathway
Resource: http://www.transgene.ru/disease-pathways/

Genes (18):
CDKN2A DOT1L HNRNPA1 INS LMNA MIR9-1 MMP3 PRELP RB1 SIRT2 SKIL SRSF1 SUN1 SUV39H1 SYNE2 TGFB1 TP53 ZMPSTE24
